Organism: Bos taurus
Source: Gene Ontology annotations
Aspect: molecular function
Evidence codes: IBA biological aspect of ancestor; IDA direct assay; IEA electronic annotation; IPI physical interaction; ISS sequence or structural similarity

Genes annotated directly (8):
- A2M (alpha-2-macroglobulin): enables, IPI with UniProtKB:Q9H013 PMID:11162584; IBA
- DPP4 (dipeptidyl peptidase 4): enables, ISS
- FLOT1 (flotillin 1): enables, IBA; IEA
- FLOT2 (flotillin 2): enables, IBA
- NFRKB (nuclear factor related to kappaB binding protein): enables, IBA
- P00974: enables, IPI with UniProtKB:P00760 PMID:21245536; IDA PMID:4338
- PZP2 (PZP alpha-2-macroglobulin like 2): enables, IBA
- VWF (von Willebrand factor): enables, IEA; ISS

Genes annotated directly: enables, IEA (50):
A0AAA9TD72, A0AAA9TXI6, ADAMTS4, ADAMTSL4, ATP9A, BANK1, BRCA2, CCBE1, CDK5R1, CFLAR, CHL1, COL1A1, COMP, CSTA, DERL1, ELANE, F2RL1, F2RL3, FADD, FAP, FN1, GSK3B, INSL3, LDLR, LOC100337223,
LOC107131803, LOC112445470, LOC511695, LOC519132, LOC786410, LONP2, NTRK2, POLG, PSAP, PYCARD, RNF139, ROCK2, RYR1, SELL, SERPINA1, SERPINB4, SERPINB9, SERPINC1, SERPINF2, SLC2A13, THBS1, TNFAIP3, TNFRSF8, TRIP4, TYSND1

Further genes annotated to more specific terms (13):
AMFR, BAG6, CHMP3, MARCHF6, NHERF4, NLRC4, NOL3, PARK7, RIPK2, SPATA2, SYVN1, TIFAB, VCP

GO term: protease binding
Binding to a protease or a peptidase.
Identifier: GO:0002020
Parent terms: is a enzyme binding
Child terms with annotated genes: caspase binding (4); ubiquitin-specific protease binding (11)
